microRNA: mmu-miR-190a-3p
Species: Mus musculus
Database: DIANA-TarBase v9

Targets supported by HITS-CLIP (10):
- Entpd5 (ectonucleoside triphosphate diphosphohydrolase 5)
- Lamb2 (laminin, beta 2)
- Lbh (limb-bud and heart)
- Ldb3 (LIM domain binding 3)
- Pdap1 (PDGFA associated protein 1)
- Pnisr (PNN interacting serine/arginine-rich)
- Sorbs1 (sorbin and SH3 domain containing 1)
- Tbca (tubulin cofactor A)
- Ubap2l (ubiquitin-associated protein 2-like)
- Znhit1 (zinc finger, HIT domain containing 1)
